xy body
Homo sapiens, Harmonizome dataset COMPARTMENTS Text-mining Protein Localization Evidence Scores

A structure found in a male mammalian spermatocyte containing an unpaired X chromosome that has become densely heterochromatic, silenced and localized at the nuclear periphery. (Gene Ontology, GO_0001741)

Set type: cellular component
Association: protein-cellular component associations from automated text-mining of biomedical literature
Measurement: association by text-mining

Genes (94):
SYCP1, H2AX, SYCP3, DMRTB1, BRCA1, ANKRD17, STRA8, SPEM1, SETX, SOHLH2, RANBP17, SCMH1, SOHLH1, MLH1, TRIM27, TOPBP1, CSTF2T, UBE2A, PHC2, RAD51, MACROH2A1, SPO11, DAZAP1, ZMIZ1, MAEL,
SYCE2, PRDM9, CBX3, CBX2, TRIM9, UXT, HTR1F, ANAPC10, SIN3B, UBE2B, MDC1, PHC1, CHD4, MLH3, UBE2H, H1-6, CBX5, SMC6, PIWIL1, PIAS2, CHD3, DNMT3L, STAG3, PCGF2, NR6A1,
DMRT1, FKBP6, PIAS3, UBE2I, SMC5, MSH4, STXBP3, ESCO2, PIAS1, RNF8, H2AC20, H2AC19, H2AC18, H3-7, H3-3A, H3-3B, UBE2N, RAD9A, RAD18, CFB, SUMO1, SUMO3, SUMO2, DNMT3A, SUV39H1,
SMC3, SERPINA6, H4C15, H4C3, H4C14, H4C2, H4C1, H4C6, H4C8, H4C11, H4C12, H4C4, H4C5, H4C9, H4C13, H4C16, BIRC2, TOP3A, BIRC3
